retroreuniens nucleus
Mus musculus (genes given as human orthologs), Harmonizome dataset Allen Brain Atlas Adult Mouse Brain Tissue Gene Expression Profiles

Set type: tissue
Association: gene-tissue associations by differential expression of gene across tissues
Measurement: gene expression by in situ hybridization

High expression (805):
TECTA BNIP1 ARHGAP6 AGBL3 MS4A8 FGL1 CTLA4 SDHAF3 C1orf210 PTK6 PIGV BIRC3 GC ARHGAP19 EFL1 SPG7 OXSR1 PGK2 ADAM21 SCGB1A1 LIPN MMP20 TRMT10C RIC1 ZNF595
MAGEE2 HDAC9 MRGPRD CPXCR1 ALK LRRC71 FARP1 FBXO43 FAM161A CIB3 LSM1 SLC22A16 GYS2 AGRN IGSF5 UBE2E3 IL12A SYT8 ZNF286A PRDX4 ATAD5 CCL4 AKR1E2 PARD6A LRRC8B
ABHD16B ELF2 CAPSL MEPE LRRC63 DCSTAMP INS SPSB3 ZNF639 GLB1L ITGA2 TRARG1 PAXX SLC26A9 BLVRB TTC19 FAIM2 GABRA2 DLGAP5 SLC13A2 ANKRD34C DDX28 CBLN4 GPKOW MYO9A
MARCHF9 PGLYRP3 BLOC1S2 RNF224 ZDHHC18 GJB3 NOX4 PARD6B MED12L CEACAM20 MED11 PEMT TMPO STAG1 UBR7 KLF6 LRCOL1 SLC39A8 GUSB PCDHA3 PCDHA11 SPON1 CLEC1B GHRL BTLA
EQTN TRAF3IP2 SLC29A1 OGG1 RNFT2 LRIT2 POLR2F ZBTB10 DPEP2 MLYCD NHLRC2 MAP2K3 TKTL1 CRYL1 DNAI3 NTSR2 LRRC36 SPAG16 TMPRSS11E GPATCH8 POLK HJV YIPF7 SLC25A37 SPMAP1
NEURL2 TSPEAR SLC10A6 ZNF428 MIS18BP1 RASSF10 HEXD FMC1 PHLPP2 IFITM3 ZNF423 RDH14 LBR RAB9A LRRC72 KCTD10 USP35 FGF5 CFAP100 CACNG4 TMEM150A VSIR SLC26A3 PRSS36 BBX
MYCBP OR14J1 SPOCK1 CRADD CST5 IL17D REST DYNLT5 BTN2A2 UNC80 AP2A2 ASB9 PPP2R3A TPPP CEP128 GGPS1 PTH1R FANCB OTOP3 ZNF14 CDH24 SLC35B1 TCEAL7 GNG2 ATG4A
ATP6V0A1 PYY TGFB1 MAOB SPAG7 PGAP1 GALK2 NOTCH4 ANKK1 SLF1 ABCB10 TENT5D TNFSF18 IQCK OR51F2 TMEM222 MTHFS CCNC TTLL8 VAPB B3GNT7 ADGRL3 AEBP1 CXCR4 LIF
TPST1 IL7R SLC24A3 PRPF6 UROS SH3KBP1 HSPH1 LAMP3 HAUS6 SUCO CACNB2 SPAG6 SLC37A1 GLCE CCDC146 GPR153 CD69 LHFPL2 KIF6 NHLRC3 RRAD CACNA1B NPHS1 HES1 CENPK
ATAD3A CEP152 AGXT2 XYLT2 FFAR2 NLRC3 MORC3 SART1 PRKG2 LRRC14 ZFR2 IL18RAP NR2E1 SP4 DEDD TRPV1 ENAM ZNF18 SNX29 SYDE2 CEMIP2 SMAD5 TRIM40 HPX NEB
AMD1 BBS4 COLGALT1 ATP7A PRKAR1B OVCH2 PDS5A PPAT HERC2 PRELID1 SELE AXIN2 DOK2 TDRD7 BMERB1 SLC5A9 SRP72 MALL CHAF1B AXDND1 PLXNB3 PDCL3 UQCC2 TLR1 OXR1
HACD4 TPH1 CEP68 AGMO ANAPC7 RAD50 EMP1 GABBR2 AVPR1A MLST8 CASTOR2 LBX1 FBXL13 TIMD4 ICA1L SLITRK6 SNX7 CNGA4 SMAD1 SMAD9 C1D GPR19 CCDC116 NEU4 ASL
DDAH1 KATNA1 COLEC10 EPB41L4A CFAP161 LYPD8 ZMYND15 OPRM1 MMP28 TDRD6 CTXN2 AK2 UCHL1 L1CAM LY96 LOC152586 ATP13A1 ALDH4A1 TBC1D19 NTN4 GPAA1 CEACAM1 PKMYT1 ELF1 ZDHHC16
DNAJB13 ZNF830 GRID2IP ZNF592 NHEJ1 RGS13 TMTC4 CCDC136 PEX2 CASP6 WDR45 YY1 EDNRA ATG5 RAB3C PILRA GSTCD RNF186 COL15A1 ATL1 CR1L GABRA3 KRTDAP SLC16A9 IFI35
SOX2 PLK4 YARS2 GSS KLF2 C8orf74 DDX50 SHISA9 PDCD1 KCNJ12 MYO5A FCGR2B BLOC1S1 CCAR1 PLXDC2 MAU2 DNAH7 EBF3 RASSF9 MAGEB18 CUZD1 NXPE2 METTL8 FZD9 MARCO
FAM217B AKIRIN1 HAUS1 EPB41L4B QPCTL SMNDC1 MTX2 ZMYND19 NDUFS6 PLGRKT UGT2A2 MICAL3 POPDC3 TMX4 ZNF778 ICAM1 PTPN11 GDPD3 LSS CPNE7 ALPI RUSC2 VPS72 MCRIP1 UTS2
KREMEN2 IQCB1 TOX3 CLIC6 RHOU ALDOB SEC61G OIT3 PPM1M ZNF616 PLIN4 NUDT18 TOX PUM1 CLMN CDC25C MAFK PLXNC1 HSPA13 POLR1H ADAM29 SNX13 CALHM4 DCTN4 AKNAD1
AMBN PPP1R3D CDH7 TRPM6 SHC1 C22orf23 MRPS28 TIMP3 TRMT1 TASL FRAS1 JAM2 ZNF773 KCTD14 URM1 KLHL25 COA3 EGR4 HEMGN LYPD6 PTBP1 TMEM245 CNTRL HMBS SMARCA5
PLCXD2 ARSK F2R EXOC1 PLEKHG1 PPP6C AKAP13 FGF16 SNAPC1 BRCA1 SH3D19 OSBPL5 BNIP2 MMP1 NIN ADAMTS12 ZFYVE27 GLT6D1 NOXRED1 MAPT GDF11 OR4Q3 HGD TIMM10B MVK
TMOD2 RUNX3 SPACA7 MTNAP1 CHRNB2 C4orf50 COMMD9 SPATA24 EXOC3 CCDC134 ARHGAP4 SPTBN1 CLIP2 CYP2J2 ZNF579 MAN2B2 CERS5 OR8D4 ADAM2 LCN8 AGGF1 FGF7 STAT4 RAD23B ZAP70
GGNBP2 MARK4 ANAPC5 SHC3 PCDHA1 OR5I1 ADGRG1 CDAN1 ZNF365 ASCL1 IL1RAP MAP3K14 MYSM1 ITM2B CD300LD GABRA4 IFIT1 TRIP6 ANKRD23 KLKB1 ITGAX ADH4 PDIA2 WDFY4 RAMP3
NPHP3 RIMOC1 EEF1G ACOT13 ZC3H8 OR7C1 ADGRF5 EIF2B3 PRSS37 CTPS1 FAM3C IYD ZNF569 DNAJB9 EML1 LOC101928761 DENND6A TCF7L2 DPYSL5 MYEF2 WTIP OR5AR1 KLHDC3 SAV1 ARRDC3
TPO SLC2A2 SRSF3 CACNA2D4 ZFP64 TAF9 MAST1 CREBRF RAI14 RBM4 ATP6AP1 DKK2 MIF4GD CD274 USP53 NTNG1 MGST2 SCN9A SCAF11 PPP1R11 GP1BB TREM1 MITF TFR2 ETS1
PPM1N CAMK2D DALRD3 SERINC4 ATP13A5 NUDT2 ERGIC1 MB21D2 PPP2CB FLNB VGLL1 SEC24D NAPEPLD ZNF407 LRTM2 PCDHA4 HLF LRFN5 PRR18 ZDHHC22 SLFN12L TMEM8B INTS3 POLE AJUBA
ADCY10 PAMR1 ABHD12B SUV39H2 CTNNA2 NAPB CEBPA OR6N1 CYLD SLC8B1 VMO1 NCOA5 CACNA2D3 PTH2R MUC15 ZPBP TAF1 MAPK15 SACK1E NXPH1 CASP4 BEND7 ADRA2A MCM3 SETBP1
FRY AKR7A2 NKAPD1 RABL2A UCP2 COL4A1 DIXDC1 CIMAP2 NMNAT2 CHAC1 BCL7C HCAR1 OTC RGS9BP RXFP2 CSF3R DNAH5 SLC16A5 CFAP157 NAA25 CLCN7 BIRC6 NLGN3 C11orf87 HEPACAM2
IPO9 DCN AMIGO3 NDP INPP5D USP37 PKD2L2 NADSYN1 ZFYVE16 TCEAL6 IGF1 ZNF394 ATPAF2 GPALPP1 RAB4A LTN1 SCNN1A TTC27 PCDHA10 SULT1C2 HSPA5 DNAH11 SLC5A8 ADAM7 RLN1
CLDN14 EPHA1 CNNM3 PPARD KLK10 OBI1 ADAM11 C1orf54 GML SPESP1 ATP6V1G2 WDR47 AGO1 ARRDC1 RBM6 TRA2B RRM1 PLEKHH2 CYTIP LYSMD3 FGFR3 CRYBA2 SHISAL1 CRELD1 PTPN3
PTP4A3 SOCS6 TAS1R1 KCNC2 ESYT2 MGST3 RASL11A OR2T8 PIK3R4 MPPED2 NSG2 MCM7 VWA5B1 CERT1 ADAMTS15 EIF4ENIF1 SPATA7 TMEM175 ROBO1 OR11H6 MSR1 RUNX2 SCP2D1 HTT CSPP1
EBPL IZUMO1R OVGP1 COL4A4 ARHGEF40 UGDH TRAF4 DYNLT4 CWC22 NDC80 TBCK CDH5 GDPD5 GLI1 DOP1A SLC6A7 DCTN1 VPS52 DTYMK VSIG10L IL10 NMUR2 FXYD7 SEMA5A KCNIP4
CLNK EDC4 FCRL1 HAAO DGKI SLC44A2 ASPM GRK5 BCL3 COL11A2 KMT2E AGFG1 LUC7L2 LIPI EXOSC10 STAU2 LMBR1 F11R DYNLRB1 PITX2 SAA2-SAA4 GNL3 ARHGAP29 ZNF658 AIDA
VPS18 UBQLNL SH3TC1 CCT8L2 LPAR3 SCRIB PIANP LEF1 VASH1 SERPINA9 ADAM30 SLC17A6 LOC100132146 QRICH2 SLC4A3 IDE GDPD4 CPSF1 TMEM169 ADGRA1 SCUBE2 RNF212 ARL14EP EXOSC5 KCTD18
ZNF43 CLIP1 PTPRH SPAG4 GPX5

Low expression (714):
MRPL24, AHDC1, GPR143, PPIL6, THOC2, CNGA1, FBXO47, DHDH, HSPB2, MMP8, SLC30A8, LOC728763, C2orf76, OCSTAMP, MAD2L1, TRMT13, RFX2, FOXF1, MYBPHL, CD8A, C8orf33, CCL22, RRAGD, DUSP29, FOXS1,
TMEM135, UBAC1, NAPA, DPP3, KLB, PRDX6, NEIL3, RCOR1, DCHS1, CYP4A11, TBX19, BAZ1A, SMCO2, SEPTIN6, TPGS1, APOB, TADA1, CBY2, KIF17, ARFRP1, CLN8, TKTL2, SLC22A25, APOA2, MYO5B,
NPPC, PRSS27, SPATA3, C1orf53, ZC3HC1, OSTF1, CCR1, CYB5D2, TIPE2, FLNC, CALN1, HLA-A, ZFAND4, CPN1, PSKH1, GFY, RPS18, CIITA, MYOC, SCMH1, EXOC2, FAAP24, GTF3C4, KRT25, MOV10L1,
MIOX, TTC28, SMARCC1, SP6, ZNF174, SLC7A2, THAP7, ADAMTSL5, GULP1, CCND3, NUP37, CDH26, PRADC1, DIO3, NR6A1, MBD3, SLC7A14, NKAIN3, LEFTY1, GBGT1, HPD, WDR73, C11orf86, IGFN1, PGD,
INSM2, NLRP6, CMTM3, ULK4, ZNG1A, SF3B4, RASL11B, GSTM5, CCDC166, NDUFA8, NEUROD2, C1QTNF3, ACSM4, JAGN1, SF3B3, RBP1, C3orf62, IL23A, CDV3, MYCT1, SLC35G1, C1orf162, DMRT2, CCHCR1, HYLS1,
MZT1, DCPS, SPATA21, HTR3B, ABCB6, MANBAL, PELP1, ING4, MCL1, TRIM54, PIN4, POLD3, LOC646862, POLR2E, TMEM253, HOGA1, RASA3, ZDHHC3, RRP36, TRPC6, SIGMAR1, TFIP11, F13B, MZB1, FNDC3B,
CREG2, MAS1, ROBO4, ZNF382, GARIN2, TTR, C1QTNF5, NLRX1, FIRRM, BCL2L15, TPPP2, ARHGEF26, SLC5A6, ITIH4, PADI3, MFAP1, CNTF, PRSS46P, PKIG, KLC3, APOA4, DHRS7, BMP3, ZNF469, TMEM37,
CPS1, COL20A1, RNF19A, EPB41L1, THAP12, CRYGB, SLC16A2, RBM46, OFD1, LRCH4, ABCC1, RAI2, MAX, KLHL15, KLK8, CCDC34, MCEE, ROR2, NXN, MYO7A, NKAP, DTWD1, CD70, C2orf80, LCLAT1,
RNASEH2A, METTL13, HOXB5, MEX3A, PGGT1B, ZNF775, ZBTB43, LZTS2, GPHB5, JAKMIP2, AMPD1, LRRC43, ZC3H18, ACTRT2, PRR16, SOX14, MBLAC2, SCUBE1, FUT1, SERPINA7, B4GALT2, TMC5, MMP2, NDUFB3, LPAR5,
TUFT1, FBXO40, NASP, LYRM1, MMP23B, SLC37A4, MDK, TEX2, NIFK, ACOT9, TNFSF12, RBM47, TOR3A, RNF181, LAPTM4B, A4GNT, PABPN1L, SF3B5, PRMT6, BATF2, SVIL, UFM1, PSMD7, E2F8, OAZ2,
ETV3, FEZF2, NDUFA12, DACT2, ARHGAP9, CSRNP1, SLC25A45, CCDC106, R3HCC1L, XYLB, IKZF5, CFAP184, TNNT3, RAPGEF4, RIBC1, OR6B1, EVC2, FETUB, BABAM2, SLC7A6, KCNA10, ZFAND1, TUBAL3, ZBTB45, TAS2R14,
CPLX4, PHLDA2, TNFSF8, SLFNL1, XAF1, FABP12, SEC14L3, IKZF2, FCSK, LRRC1, HMG20B, NFKBIB, TLCD3A, BORCS6, YIPF1, CERS6, BCL9L, GPBAR1, INAVA, APOL2, ZNF710, RAB19, NOTUM, GTF2E2, PI16,
POFUT1, IRF2, CCDC93, COX6B2, PSCA, ZC3HAV1, NAALADL1, HSPA14, IL11RA, GRXCR1, IRX4, ZC3H4, GYPC, TREH, PHF21A, ZNF48, SEPTIN9, DNAJB14, TTC36, IDO2, NFXL1, MTMR9, NDST3, C3, FAM78A,
SIPA1L1, TPST2, ABCE1, TUSC1, MRPL33, CAPN9, HNRNPH2, MYO6, CIAPIN1, BLZF1, IGF2BP3, OR1L8, RIN3, CD300E, RBM20, MAB21L4, MFSD8, POLR3GL, COL23A1, ACY3, SSMEM1, SIRPB1, PGAP6, GGT6, ITPKA,
ISL2, MVP, PSPH, GDI2, GDPD1, ROM1, ICE2, DKKL1, MRPS6, CUL2, TAOK3, IFT54, DELE1, TMEM139, PLEKHO1, C15orf61, SLC4A1, ZBTB25, ITPA, MPPE1, ADGRG7, DMAC1, MAMDC2, STON1, TAAR2,
STARD13, HTR5A, MAPKAPK3, SLC9A9, MIDN, TBC1D22B, GPR152, C1orf115, UBE2D2, HNF1B, PKD1L3, MED20, LSM4, LIFR, TAX1BP3, SLC28A2, IGF2BP2, PIGA, TSLIG3A, EPOP, DHRS9, TGM1, HMGCL, DEPP1, GLCCI1,
RXFP4, MOB3C, GPR18, GFRA4, JMJD1C, UBE2I, ADAD1, MLEC, DESI2, LRRC56, FAABTP, CCDC9B, CC2D1B, UBA1, CXCR2, SGCA, S100A14, CLDN23, DVL2, POLA2, UBE2R2, TTC23, HAUS3, ZNF800, GID8,
NQO1, FAM228B, MED30, TGIF2, PPP1R14D, SLC38A9, NCOA2, UGT2A3, MEX3C, RALY, CHLSN, KLF12, POLR2B, C19orf18, ACP1, CHIT1, MED26, SEPHS2, PROX2, AMER3, WDR59, LRRN4, RAB5IF, PTPRE, KCTD19,
STX2, MAPRE1, ECI1, CAND2, EIF1AD, NAAA, KLHL28, EVI2A, ZKSCAN1, USH1C, IRAG2, CXCR5, PIK3R6, CLBA1, PSMD10, FGFR4, UPK2, WDR27, CD22, TVP23A, RPS6KA1, MTMR2, MYPOP, GPR174, GID4,
ALG1, ESRP1, POLR3G, NECAP2, TFDP2, NAPRT, VWA3B, SLC19A2, GCGR, CPN2, KLHL27, SPATA18, MEGF10, C1QBP, GDF9, STUB1, HOXB2, SUCNR1, PSMB8, ROMO1, IP6K3, NUDT9, GNPDA1, B9D1, ARHGAP20,
POLR2H, KLHL20, SOST, SLC4A11, GPR160, POLR2G, KDM7A, MRPL55, IRGM, LGI2, NFIB, PDCD11, APOBEC2, CSRP3, GARIN5B, LALBA, ACOXL, KCNK6, TMEM140, SALL3, SHPK, MS4A1, SMIM7, TPP1, CYP2C8,
ZMYM1, FREM1, TMEM218, P3H2, THNSL2, TMEM88, GOLGA2, TACC3, SAMD4B, VASN, CDKL3, SNTB2, NCAPH, WDR31, GAS6, CELA1, SPATA19, PRICKLE3, SVIP, RUMY1, ITPKC, ENPEP, HDAC1, PRKD2, SLC35D4,
SNRPB2, PCDHGA7, P2RX2, GPR137C, ACE2, TSC22D2, ZBTB11, DGKK, ARF4, ANAPC11, CEP57, USB1, FHIP1A, KLHL31, BFSP1, TMEM45A, LAMP5, LRIF1, ANKLE1, RYR2, AIFM1, OTUD6B, SCNN1B, ESCO2, NPL,
MGA, ZBTB26, PRELID3A, SNX4, KRT35, SKIC3, IHH, C8orf58, TCAP, HSD3B1, GPT, XPOT, EDEM2, STAB2, MSH2, CD226, NUMA1, NFAT5, TOMM70, ATP2A3, TG, IAPP, YRDC, RP9, TXNL4A,
LRRC26, LGR4, MRPS21, TXLNG, TOR1B, VPS33B, SUGCT, DPM2, ELMOD1, NAA50, KRT27, CRB2, MRPL11, TLR8, EYA1, CFAP119, GPN3, C5orf47, RAP1GAP2, GPR6, HES6, BZW2, NUP62, SERTAD2, HAT1,
XTBD1, ZBTB48, NFATC4, RPS6KA2, ZNF282, ERLIN2, EIF1AX, MYO1F, ATP6V0D2, CDC26, TMEM178A, ADRB2, POU2F3, TMEM151B, SAXO4, SMO, HTRA1, MATN2, CFLAR, SLC19A3, SAXO2, LXN, SLC12A5, TMEM213, PAPOLA,
CCL25, ENTPD7, CFAP57, C1orf35, TMEM26, VSIG1, CLVS2, CIZ1, CCDC126, SMAD6, KCTD12, TOMM40, UBE2M, DCUN1D4, LCORL, ST6GALNAC6, ATP5MJ, ME2, MDGA1, YOD1, SELENOK, RNF207, CCDC14, PFDN1, MLLT6,
RPS4Y1, TMEM263, ALKBH2, DQX1, IPPK, ELP4, KLRG2, DUOXA2, C9orf78, GNAT3, SNAI3, SPAG8, FILIP1L, KRT39, ME3, TDRD3, SDR42E1, DFFA, OXA1L, CFAP96, CENPO, RNF40, DLGAP2, DNAJC18, ARV1,
HYAL2, PPM1L, OMD, GFRA2, SLC29A4, C1orf52, NIPA2, ACTC1, HYCC2, GPX6, GPR108, TBC1D31, TMCC3, FNDC10
